# regulation of mRNA processing

Organism: Danio rerio
Source: Gene Ontology annotations
Aspect: biological process
Evidence codes: IBA biological aspect of ancestor; IEA electronic annotation; IMP mutant phenotype; ISS sequence or structural similarity

Any process that modulates the frequency, rate or extent of mRNA processing, those processes involved in the conversion of a primary mRNA transcript into a mature mRNA prior to its translation into polypeptide.

Genes annotated directly (3):
- ptcd2 (pentatricopeptide repeat domain 2): involved in, IEA; ISS; IBA
- sfpq (splicing factor proline/glutamine-rich): acts upstream of or within, IMP PMID:33771997
- alkbh5 (alkB homolog 5, RNA demethylase): acts upstream of or within, ISS

Genes annotated directly: involved in, IBA (4):
dhx9, si:ch211-220i18.4, srpk2, srpk3

Further genes annotated to more specific terms (55):
arglu1a, arglu1b, cdk11b, celf1, celf2, celf3a, celf3b, celf4, cpeb1b, dazap1, dhx37, eif4a3, fam50a, hnrnpa1b, hnrnpk, jmjd6, khdrbs2, larp7, magoh, mettl16, nova2, nsrp1, prpf31, puf60a, puf60b,
qki2, qkia, rbfox1, rbfox1l, rbfox2, rbfox3a, rbfox3b, rbm15, rbm24a, rbm24b, rbm25a, rbm25b, rbm4.1, rbm7, rbm8a, rbmx, rbpms2a, smu1a, snrpc, sona, sonb, srrm1, srrm3, srsf10a, srsf1a,
srsf1b, srsf9, wtap, ybx1, zgc:110045

Identifier: GO:0050684
Parent terms: is a regulation of mRNA metabolic process
Regulates: regulates mRNA processing
Child terms with annotated genes: regulation of mRNA 3'-end processing (1); regulation of mRNA splicing, via spliceosome (54); positive regulation of mRNA processing (5); negative regulation of mRNA processing (4)
